minimal clonic seizures
Mus musculus, Mouse Genome Informatics, Mammalian Phenotype annotations of single-gene genotypes

seizures involving rhythmic face and forelimb clonus including arm movement, and it may include rearing and falling and ventral flexion of the neck; a seizure is scored as minimal when it satisfies the minimal criteria up to or including ventral flexion, but does not include maximal tonic hindlimb extension

Identifier: MP:0002193
Parent terms: is a abnormal seizure response to electrical stimulation

Genes whose perturbation gives this phenotype (4):
- Gnb1 (guanine nucleotide binding protein (G protein), beta 1): Gnb1<em1Dgold>/Gnb1<+> PMID:37275776
- Nmf31: Nmf31/Nmf31<+>
- Scn9a (sodium channel, voltage-gated, type IX, alpha): Scn9a<tm1.1Naas>/Scn9a<tm1.1Naas> PMID:19763161
- Szt2 (SZT2 subunit of KICSTOR complex): Szt2<m1Frk>/Szt2<m1Frk> PMID:19624305; Szt2<Gt(XH662)Byg>/Szt2<Gt(XH662)Byg> PMID:19624305; Szt2<Gt(XH662)Byg>/Szt2<m1Frk> PMID:19624305; 1 more
